Organism: Rattus norvegicus
Source: Alliance of Genome Resources disease annotations
Evidence codes: IEA electronic annotation

Associated genes (1):
- Polr3k (RNA polymerase III subunit K): implicated via orthology, IEA based on POLR3K (Hsa)

Disease: hypomyelinating leukodystrophy 21
A hypomyelinating leukodystrophy characterized by global developmental delay apparent from infancy with loss of motor, speech, and cognitive milestones in the first decades of life that has material basis in homozygous mutation in the POLR3K gene on chromosome 16p13.
Identifier: DOID:0070407
Synonyms: HLD21
Parent terms: is a autosomal recessive disease; is a hypomyelinating leukodystrophy
